MSRB1 (Homo sapiens): relations recorded in curated interaction databases

MSRB1 interacts with CLU (IntAct/BioGRID) [PMID 23805218]; CLUH (IntAct) [PMID 23805218]; CYSRT1 (IntAct/BioGRID) [PMID 32296183]; FAP (BioGRID) [PMID 26209915]; HNF4A (BIND) [PMID 14988562]; IFT88 (IntAct/BioGRID) [PMID 32296183]; INCA1 (IntAct/BioGRID) [PMID 32296183]; MOV10 (BioGRID) [PMID 22658674]; PARK7 (BioGRID) [PMID 18626009]; RIGI (BioGRID) [PMID 32513696]; TOP3B (BioGRID) [PMID 35748872]; TRIM27 (IntAct/BioGRID) [PMID 32296183]; VKORC1 (BioGRID) [PMID 21103663].